Organism: Mus musculus
Source: CellMarker 2.0
Tissue: Lung
Condition: normal

Marker genes (8):
- Arg1 (arginase, liver): reported as Arg-1; experiment (PMID 27895424, 28101568, 29722542, 31060902, 31550243, 34446466)
- Cd163 (CD163 antigen): experiment (PMID 28101568)
- Chil3 (chitinase-like 3): experiment (PMID 35302861)
- Il10 (interleukin 10): experiment (PMID 27729414, 27895424)
- Il13 (interleukin 13): experiment (PMID 34446466)
- Il4 (interleukin 4): experiment (PMID 34446466)
- Mrc1 (mannose receptor, C type 1): reported as CD206; experiment (PMID 27729414, 28101568)
- Retnla (resistin like alpha): reported as Fizz1; experiment (PMID 31060902)

Cell type: M2 macrophage, Lung
Cell Ontology: CL:0000890
Papers: Acute lung injury is reduced by the alpha7nAChR agonist PNU-282987 through changes in the macrophage profile. FASEB journal : official publication of the Federation of American Societies for 2016 (PMID 27729414) | IRF5 regulates lung macrophages M2 polarization during severe acute pancreatitis in vitro. World journal of gastroenterology 2016 (PMID 27895424) | Puerarin inhibits M2 polarization and metastasis of tumor-associated macrophages from NSCLC xenograft model via inactivating MEK/ERK 1/2 pathway. International journal of oncology 2017 (PMID 28101568) | Repolarization of Tumor-Associated Macrophages in a Genetically Engineered Nonsmall Cell Lung Cancer Model by Intraperitoneal Administration of Hyaluronic Acid-Based Nanoparticles Encapsulating MicroRNA-125b. Nano letters 2018 (PMID 29722542) | The Notch ligand DNER regulates macrophage IFNγ release in chronic obstructive pulmonary disease. EBioMedicine 2019 (PMID 31060902) | Comorbid diabetes results in immune dysregulation and enhanced disease severity following MERS-CoV infection. JCI insight 2019 (PMID 31550243) | Macrophage-derived IL-6 trans-signalling as a novel target in the pathogenesis of bronchopulmonary dysplasia. The European respiratory journal 2021 (PMID 34446466) | Allergic airway recall responses require IL-9 from resident memory CD4 + T cells. Science immunology 2022 (PMID 35302861)
